Organism: Drosophila melanogaster
Source: Alliance of Genome Resources curated wild-type expression

Genes expressed here (1):
- gsb-n (gooseberry-neuro): (embryonic stage 15, in situ reporter) PMID:23886579; (embryonic stage 14, in situ reporter) PMID:23886579; 1 more

Structure: larval A1-7-innervating LT3 motor neuron
Larval LT3 motor neuron that innervates only the lateral transverse muscle 3 in an A1-7 segment. It fasciculates with the SNa nerve branch, alongside other LT-innervating motor neurons, and innervates the LT3 muscle in the same segment as its soma with type Ib boutons (Landgraf et al., 1997; Wang et al., 2022).
Identifier: FBbt:00110269
Synonyms: A1-7 MN-LT3; A1-7 MN23-Ib
Parent terms: is a abdominal segment motor neuron; is a larval A1-7-innervating SN motor neuron; is a larval LT3 motor neuron
